Gene list: PMC8507136-12935 2021 2224 MOESM5 ESM.xlsx-CREB1 Upregulated RRHO list-CREB1 Opposite Regulated Genes CREB1
Species: Homo sapiens
Database: Enrichr library Rummagene transcription factors
Study: PMC8507136
Set type: gene sets mined from supplementary tables of open-access papers
Resource: https://rummagene.com/

Genes (103):
ABCA1 ABCG1 ADORA1 AFAP1L1 AGT AKAP6 ANG ANK2 B3GNT5 B4GALNT2 BDKRB2 BMF BSN CAMK2N2 CASP1 CCDC169 CCL26 CD177 CD33 CD68 CDCP1 CDH3 CEACAM1 CEACAM21 CEACAM5
CEACAM6 CEACAM7 CHRM1 CLGN CPVL DENND2C DHRS2 DISC1 EHF EVA1A FBXO16 FGF13 GBP1 GBP2 GBP3 GPNMB GPR162 HOXA2 HOXA3 IGFBP3 KRT15 LOX MAL2 MB MNDA
MVB12B MYPN NCALD NEURL1B NEUROG2 NIBAN1 OASL ODAD2 PCDHB2 PCED1B PCLO PLA1A PLCE1 PLEK2 PRKG2 PROS1 PSG1 PSG3 PSG4 PSG6 PSG7 PSG8 PSG9 PSMB8 PYHIN1
RAB17 RAB31 RADX RASEF RNASE4 SAMD9L SCN8A SEMA6D SIGLEC6 SLC22A15 SLC25A21 SLC4A3 SLCO5A1 SLIT2 SORCS1 SPOCD1 SPOCK1 STING1 SYCE2 SYTL2 TCHH TGFA TNFRSF14 TRIM2 TSPAN5
TTPA UST VWDE
